# L-2-aminoadipate:2-oxoglutarate transaminase activity

Organism: Bos taurus
Source: Gene Ontology annotations
Aspect: molecular function
Evidence codes: IEA electronic annotation; ISS sequence or structural similarity

Catalysis of the reaction: L-2-aminoadipate + 2-oxoglutarate = 2-oxoadipate + L-glutamate.

Genes annotated directly (2):
- A0AAA9S9L4: enables, IEA
- AADAT (aminoadipate aminotransferase): enables, IEA; ISS

Identifier: GO:0047536
Synonyms: 2-aminoadipate aminotransferase activity; 2-aminoadipate transaminase activity
Parent terms: is a transaminase activity
